Organism: Homo sapiens
Source: miEAA, SM2miR mature

microRNAs (11):
- hsa-miR-126-3p
- hsa-miR-148a-3p
- hsa-miR-27a-3p
- hsa-miR-27b-3p
- hsa-miR-29c-3p
- hsa-miR-30a-5p
- hsa-miR-323a-3p
- hsa-miR-367-3p
- hsa-miR-451a
- hsa-miR-514a-3p
- hsa-miR-99b-5p

microRNA set: Paclitaxel
